Organism: Homo sapiens
Source: Harmonizome

CDK4, CDK6, MDM2 (PMC1937548__F4; Comparison of nonsynonymous substitution rates among members of RB and p53 signaling pathways (Pathway Figure Optical Character Recognition, ))
EBF1, EBF2, TARS1 (PMC3246337__F9; A Small-Molecule Screen Identifies l-Kynurenine as a Competitive Inhibitor of TAA1/TAR Activity in Ethylene-Directed Auxin Biosynthesis and Root Growth in Arabidopsis (Pathway Figure Optical Character Recognition, ))
ATF2, IFNG, JAK1, JAK2 (PMC1186689__S1; Interferon-Gamma-dependent tyrosine phosphorylation of MEKK4 via Pyk2 is regulated by annexin II and SHP2 in keratinocytes (Pathway Figure Optical Character Recognition, ))
CDC42, FOS, RAF1 (PMC2810284__F4; TGF-Beta-mediated signaling function in epithelia including the seminiferous epithelium of adult rat testes (Pathway Figure Optical Character Recognition, ))
IL12RB1, JAK2, PIAS3, RB1, STAT1, TYK2 (PMC2834757__F9; Upregulation of SOCS-3 and PIAS-3 Impairs IL-12-Mediated Interferon-Gamma Response in CD56+ T Cells in HCV-Infected Heroin Users (Pathway Figure Optical Character Recognition, ))
CD34, LYVE1, PROX1 (PMC125938__F8; An essential role for Prox1 in the induction of the lymphatic endothelial cell phenotype (Pathway Figure Optical Character Recognition, ))
ATM, ATR, CDK2, E2F3, RAD18 (PMC2838081__F10; Molecular pathways regulated by C/EBPB during E-induced proliferation of uterine epithelial cells (Pathway Figure Optical Character Recognition, ))
ABI1, ABI2, ABI3 (PMC3243355__F3; Sugar Sensing and Signaling (Pathway Figure Optical Character Recognition, ))
CD14, RAC1, TLR1, TLR2 (PMC2839454__F2; Too Old to Fight? Aging and its Toll on Innate Immunity (Pathway Figure Optical Character Recognition, ))
ATF5, CREB3L2, FRS2, MCL1, PAK1 (PMC3069685__F2; An Activating Transcription Factor 5-Mediated Survival Pathway as a Target for Cancer Therapy (Pathway Figure Optical Character Recognition, ))
CDK2, CDK4, EGFR, MYC, RICTOR (PMC3221733__F3; Drosophila melanogaster as a model system for human brain cancers (Pathway Figure Optical Character Recognition, ))
MTOR, PDK1, PTEN, SRC (PMC3245324__F2; Ischemic preconditioning (IPC): signaling pathways and targets (Pathway Figure Optical Character Recognition, ))
BMP4, LRP6, TBX5, VAX2 (PMC2727282__F7; Proposed coloboma mechanism in Lrp6-null eyes and a possible signaling network during early eye development (Pathway Figure Optical Character Recognition, ))
AR, JAK2, STAT5A, STAT5B (PMC3163765__F2; Signal Transducer and Activator of Transcription 5a/b: Biomarker and Therapeutic Target in Prostate and Breast Cancer (Pathway Figure Optical Character Recognition, ))
CD4, IL2, IL2RB (PMC2323197__F1; Immunosuppression in islet transplantation (Pathway Figure Optical Character Recognition, ))
ECSIT, IRF3, MIP, MYD88, TIRAP, TRAF6 (PMC2943133__F2; Toll-like receptor (TLR) signalling is mediated by at least two distinct pathways (Pathway Figure Optical Character Recognition, ))
IHH, SHH, TCF4 (PMC2435618__F2; Pathways involved in cell differentiation, homeostasis and apoptosis in the adult intestinal epithelium, Beta-catenin and TCF4 are expressed in the proliferative compartment, where are located the intestinal epithelial stem cells (Pathway Figure Optical Character Recognition, ))
ATM, ATR, CDK2, OXT, PCNA (PMC2736203__F2; Impact of a mixed microbial challenge on cell cycle control in HIGK (Pathway Figure Optical Character Recognition, ))
AR, CFTR, CLCA1 (PMC2697290__F1; Phenomics of cardiac chloride channels: the systematic study of chloride channel function in the heart (Pathway Figure Optical Character Recognition, ))
FADD, IRF3, MAVS (PMC1440398__F2; CDC maturation upon virus infection (Pathway Figure Optical Character Recognition, ))
CCR3, CCR5, CD40, ICAM1, VCAM1 (PMC1774101__F4; Proposed framework for recruitment of T cells into the gut mucosa by activated CD40L+ platelets (Pathway Figure Optical Character Recognition, ))
GRB2, IRS1, MTOR, TSC1, TSC2 (PMC2721475__F1; Downstream targets of IGF-1R (Pathway Figure Optical Character Recognition, ))
BIRC2, BIRC5, LATS1, LATS2, MCL1, MST1 (PMC2720436__F1; Hippo pathway, a vital growth regulator of cell proliferation and apoptosis was initially identified by mosaic screens in Drosophila melanogaster (,) (Pathway Figure Optical Character Recognition, ))
ANGPTL4, CELSR2, MAPK1 (PMC2834467__F2; Map showing relationship between genes positively correlated with plasma estradiol superimposed on Ingenuity map (Pathway Figure Optical Character Recognition, ))
MED1, POP1, SYS1 (PMC2648516__F1; SKN-1 and the Wnt effector TCF/POP-1 reveals differences in endomesoderm specification (Pathway Figure Optical Character Recognition, ))
SMAD2, SMAD3, SMAD4 (PMC3199809__F1; The TGFB signaling pathway (Pathway Figure Optical Character Recognition, ))
CD22, EEF2, FURIN, LRP1 (PMC3179548__F2; PE intoxication pathway (Pathway Figure Optical Character Recognition, ))
ALOX12B, ALOXE3, CYP4F22 (PMC3109859__F6; Finding Homes for Orphan Cytochrome P450s: CYP4V2 and CYP4F22 in Disease States (Pathway Figure Optical Character Recognition, ))
APOE, CCK, CDK5, SEMA3D, TWIST1, VLDLR (PMC2757047__F3; Alternative functions of core cell cycle regulators in neuronal migration, neuronal maturation, and synaptic plasticity (Pathway Figure Optical Character Recognition, ))
FYN, GDNF, GFRA1, LYN, RET, SRC (PMC2491722__F4; Gdnf signaling pathways within the mammalian spermatogonial stem cell niche (Pathway Figure Optical Character Recognition, ))

Collection: PFOCR Pathway Figure Associations 2023
